# ureteral mesenchyme middle layer

Organism: Mus musculus
Source: Alliance of Genome Resources curated wild-type expression
Aspect: anatomical structure

Genes expressed here (1):
- Sema5a (sema domain, seven thrombospondin repeats (type 1 and type 1-like), transmembrane domain (TM) and short cytoplasmic domain, (semaphorin) 5A): (TS21, RNA in situ)

Identifier: EMAPA:28567
Parent terms: part of ureteral mesenchyme
